proximal convoluted tubule brush border loss
Mus musculus, Mouse Genome Informatics, Mammalian Phenotype annotations of single-gene genotypes

attenuation or degeneration of the microvillus brush border normally present on the luminal surface of epithelial cells of the proximal convoluted tubule; may be associated with renal tubular injury and/or cystic changes

Identifier: MP:0011352
Synonyms: kidney apical microvillus border loss; kidney apical microvillus striated border loss; kidney brush border loss; kidney brush border microvilli loss; kidney striated border loss; kidney striated border microvilli loss
Parent terms: is a abnormal proximal convoluted tubule brush border morphology

Genes whose perturbation gives this phenotype (13):
- Aqp11 (aquaporin 11): Aqp11<sjds>/Aqp11<sjds> PMID:18701606
- Clec2h (C-type lectin domain family 2, member h): Clec2h<tm1.1Apma>/Clec2h<tm1.1Apma> PMID:35318366
- Hmox1 (heme oxygenase 1): Hmox1<tm1Poss>/Hmox1<tm1Poss> PMID:10807584
- Igk (immunoglobulin kappa chain complex): Igk<tm1.1Cog>/Igk<tm1.1Cog> PMID:16543471
- Invs (inversin): Invs<inv>/Invs<inv> PMID:15213262
- Mep1a (meprin 1 alpha): Mep1a<tm1Bond>/Mep1a<tm1Bond> PMID:18971209
- Mep1b (meprin 1 beta): Mep1b<tm1Bond>/Mep1b<tm1Bond> PMID:18172000
- Myo1e (myosin IE): Myo1e<tm1.1Flv>/Myo1e<tm1.1Flv> PMID:19005011
- Pkhd1 (polycystic kidney and hepatic disease 1): Pkhd1<tm1Cjwa>/Pkhd1<tm1Cjwa> PMID:17519956
- Pmm2 (phosphomannomutase 2): Pmm2<tm1.1Jins>/Pmm2<tm2.1Jins> PMID:27053713
- Ptgs2 (prostaglandin-endoperoxide synthase 2): Ptgs2<tm1Jed>/Ptgs2<tm1Jed> PMID:11115063; Ptgs2<tm1Unc>/Ptgs2<tm1Unc> PMID:11115063
- Ren1 (renin 1 structural): Ren1<tm3Gom>/Ren1<tm3Gom> PMID:14563659
- Rrm2b (ribonucleotide reductase M2 B (TP53 inducible)): Rrm2b<Gt(OST85254)Lex>/Rrm2b<Gt(OST85254)Lex> PMID:15723268
